Gene list: PC(20:4(8Z,11Z,14Z,17Z)/20:5(5Z,8Z,11Z,14Z,17Z))
Species: Homo sapiens
Database: Harmonizome dataset HMDB Metabolites of Enzymes
Link: http://www.hmdb.ca/metabolites/HMDB08478
Set type: metabolite
Association: protein-metabolite associations by manual literature curation
Measurement: association by literature curation

Genes (77):
ABCB4 APOA5 ARFGAP1 ATP10A ATP10B ATP10D ATP11A ATP11B ATP11C ATP8A1 ATP8A2 ATP8B1 ATP8B2 ATP8B3 ATP8B4 ATP9A BDH1 CEPT1 CHKA CHPT1 CLC LCAT LPCAT1 LPCAT2 LPCAT3
LRAT LYPLA1 LYPLA2 MOGAT2 PCTP PCYT1A PCYT1B PEBP1 PEBP4 PEMT PITPNA PITPNB PITPNM1 PITPNM2 PITPNM3 PLA2G10 PLA2G12A PLA2G12B PLA2G15 PLA2G1B PLA2G2A PLA2G2C PLA2G2D PLA2G2E PLA2G2F
PLA2G3 PLA2G4A PLA2G4B PLA2G4C PLA2G4D PLA2G4E PLA2G4F PLA2G5 PLA2G6 PLB1 PLCD3 PLD1 PLD2 PLD3 PLD4 PLD6 PLSCR1 PLSCR2 PLSCR3 PLSCR4 PLSCR5 PLTP PNPLA6 PTDSS1 SCGB1A1
SGMS1 SGMS2
